MKX (mohawk homeobox)
Homo sapiens, ChEA3 tissue library, hematopoietic

Content: genes co-expressed with the factor in samples of this tissue

Co-expressed genes (300):
RP11-726G23.10, TKTL1, RP11-726G23.2, RP11-552J9.1, PNMA5, RP11-726G23.11, SLC10A2, MGARP, RP13-34L8.7, GAA, TMEM255A, RP11-844P9.2, RP11-485B17.5, RP11-476J6.1, RP5-991C6.2, FRMPD2B, SLC6A21P, HOXA11, LAMP5, NEUROG1, UNC5C, ITGA7, LPL, AC090774.2, PCDHA1,
NMS, RPL30P6, MICAL1, CCDC144NL, TSPEAR, MSLN, SNPH, ARTN, MAGEB18, SIRPB3P, CST3, ADAMTS2, RP11-566K19.5, RUFY4, ARHGEF10L, GOLGA8IP, NPTX2, CLSTN2, GOLGA8M, CACNA2D1, FCGR2C, PLD4, GOLGA8S, RHOU, ABHD17AP6,
GRN, RP11-1180F24.1, CT45A2, HOMER3, PRELID3BP6, IRX3, PRSS3P4, SLC9A3P2, MPEG1, APLP2, IGLL4P, RP11-133L14.2, ARHGEF40, LTK, MS4A14, CDK20, SLC38A12, HLA-DRB3, ADGRA2, CACNA2D4, RP11-578F21.6, BNIP5, SORCS2, BMI1, KIF26B,
CSPG4, PENK, FSTL5, RP4-673D20.4, RP11-269M20.2, TENT5A, OLFML3, TSKS, SEPTIN10, ZNF503, POSTN, HGF, AC055876.1, XAGE1A, HLA-DOA, PCDHB15, EMB, FIGNL2, IL26, COL12A1, XAGE1B, GUSB, SNX18P27, RP11-344E13.1, SPOCK1,
THBS2, SUN2, HSPA7, GAS7, CTC-490E21.13, AC013461.1, BCL2L10, TMT1B, ZCCHC24, IL17RA, NCOR2, KNOP1P1, MAN2B1, CCN1, CD68, TGFB2, PLEKHG4, IGLV2-11, FLNB, SCNN1B, MFSD1, MAL2, KCNE5, LGALS1, EFEMP1,
KCNC3, HEXB, LILRB4, PCDHA13, C2, FAP, ZBTB47, COL5A3, IGLV2-14, HLA-C, SPARC, HOXA10, VEGFC, IGLL5, INPP5J, PCDHB5, CALD1, CCDC110, SDC1, CCDC89, RELL2, CD93, PRLR, RGMB, UGT2B17,
AHNAK, LMOD1, C8orf48, TPP1, PARVG, IGLC1, FSTL1, IQSEC2, AJM1, CAV1, PARM1, SAMHD1, PCDHGA12, SBSN, TNFRSF17, LUM, LURAP1L, MS4A6E, MID2, ANXA2, PERP, ITGBL1, SAGE1, EFEMP2, KRTAP1-5,
GSC, AMPD1, CTHRC1, APOC4-APOC2, LOX, ADGRG6, PTX3, BGN, GGT7, GPRC5D, ALDH1L2, IGFBP3, GGA2, KCNMA1, TBC1D9B, OR4C6, NLRP7, GOLGA8N, TMEM47, NFE2L1, FLNA, KBTBD11, HOXC10, RP4-740C4.5, RXRA,
IGKV2OR22-4, PPIC, PDCD6IPP1, ELOVL2, GOLGA8J, MYOF, SCCPDH, AC009286.1, IGLV5-48, IGKV1OR2-108, COL1A1, ITGAX, IGKV3D-15, SUMO1P1, IGLV2-34, NUP210P3, IGKV2OR2-1, HLA-DPA1, IGKV3D-20, CCN2, CD74, AMOTL2, NOTCH2, LILRP2, COL1A2,
IGKV2D-40, PARP8, OR7E115P, CDR1, ANXA5, UPP2, ABCA7, S100A1, AC008522.1, IGHV3OR16-16, TXNDC5, IGHV3-63, LRCH4, IGKV2D-29, IGHV3-52, IGKV2-30, TAGLN, MYL2, IGHV3-49, IGKV1-27, IGHV1OR15-2, IGKV2OR2-2, IGKV1-17, GNG12, IGKV2OR2-8,
OGDH, ITGB7, IGKV1D-16, IGKV2-40, RP11-388K12.3, SNX7, IGHV3-35, TIMP1, IGKV2D-18, CDH11, FOXD1, PDGFRB, IGKV1-6, IGKV1OR2-11, IGKV1OR2-9, IGHV3OR16-9, CH17-212P11.4, COL8A2, MYL9, VN1R31P, CACNB1, IGKV1OR2-1, GS1-304P7.2, COPZ2, IGLV2-28,
TWIST2, IGHV1-69, UBE2QL1, CT45A5, ERRFI1, IGKV1D-42, BOK, NXPE4, INPPL1, TRAM2, ITGA11, IGHV3-62, IGHV3-7, IGKV1D-33, RNASE2, SULF1, IGFBP7, CAPG, TIMP2, IGLV5-45, HOXC4, CH17-60O17.7, OS9, IGKV3-31, AC233755.2
